Organism: Homo sapiens
Source: Harmonizome dataset DGIdb Drug Targets 2026
Set type: drug
Association: protein-drug associations by data aggregation and curation
Measurement: association by data aggregation

Genes (8):
CCN2 ACE MMP2 UGT1A1 TGFB1 ABCG2 SLCO1B1 ADRB2

Set: RAMIPRIL
A dipeptide that is the prodrug for ramiprilat, the active metabolite obtained by hydrolysis of the ethyl ester group. An angiotensin-converting enzyme (ACE) inhibitor, used to treat high blood pressure and congestive heart failure. (Chemical Entities of Biological Interest Ontology, CHEBI_8774)
Link: https://dgidb.org/results?searchType=drug&searchTerms=RAMIPRIL
